Organism: Mus musculus
Source: miEAA, miRTarBase mature

microRNAs (1):
- mmu-miR-136-5p

microRNA set: Coro2b
